# regulation of cellular senescence

Organism: Sus scrofa
Source: Gene Ontology annotations
Aspect: biological process
Evidence codes: IEA electronic annotation

Any process that modulates the frequency, rate or extent of cellular senescence.

Genes annotated directly (3):
- NUAK1 (NUAK family kinase 1): involved in, IEA
- PNPT1 (polyribonucleotide nucleotidyltransferase 1): involved in, IEA
- RSL1D1 (ribosomal L1 domain containing 1): involved in, IEA

Further genes annotated to more specific terms (19):
YPEL3, RBL1, WNT1, CGAS, TERF2, FZR1, TERT, CDK6, EEF1E1, YBX1, AKT3, SLC6A6, SIRT6, STK11, TWIST1, ARG2, FBXO5, PAWR, MIF

Identifier: GO:2000772
Parent terms: is a regulation of cellular process
Regulates: regulates cellular senescence
Child terms with annotated genes: negative regulation of cellular senescence (13); positive regulation of cellular senescence (6)
